Organism: Canis lupus familiaris
Source: Gene Ontology annotations
Aspect: biological process
Evidence codes: IEA electronic annotation; ISS sequence or structural similarity

Genes annotated directly (1):
- TGFB1 (transforming growth factor beta 1): involved in, IEA; ISS

Genes annotated directly: involved in, IEA (12):
- CARD9 (caspase recruitment domain family member 9)
- IL12B (interleukin 12B)
- IL15 (interleukin 15)
- IL2 (interleukin 2)
- IL21 (interleukin 21)
- IL23A (interleukin 23 subunit alpha)
- LY9 (lymphocyte antigen 9)
- MYD88 (MYD88 innate immune signal transduction adaptor)
- NOD2 (nucleotide binding oligomerization domain containing 2)
- NR1H4 (nuclear receptor subfamily 1 group H member 4)
- PHB1 (prohibitin 1)
- ZBTB7B (zinc finger and BTB domain containing 7B)

GO term: positive regulation of interleukin-17 production
Any process that activates or increases the frequency, rate, or extent of production of any member of the interleukin-17 family of cytokines.
Identifier: GO:0032740
Synonyms: positive regulation of CTLA-8 production; positive regulation of Cytotoxic T-lymphocyte-associated antigen 8 production; positive regulation of IL-17 production; up regulation of interleukin-17 production; up-regulation of interleukin-17 production; upregulation of interleukin-17 production
Parent terms: is a positive regulation of cytokine production; is a regulation of interleukin-17 production
Regulates: positively regulates interleukin-17 production
